Organism: Homo sapiens
Source: ChEA3 tissue library, heart
Content: genes co-expressed with the factor in samples of this tissue

Co-expressed genes (300):
DCAKD, PHF12, TBP, ZSCAN22, ZNF592, FARP2, NUP188, ZSCAN25, PPP1R10, RFT1, BRAP, FBXL14, HTT, TIMM10B, STK35, MED12, PRPF8, ATP6V0A2, RNF4, RNF34, SAP130, ZNF516, TGFBRAP1, BRPF3, CEP89,
FAM193A, PRDM15, YTHDF1, RHOA, ARHGEF11, TMCO6, CRKL, GCN1, AMBRA1, SCAF4, ALG8, POLR3C, CREB3L2, PAXIP1, VAC14, PSTK, SGPL1, POM121C, COPS7B, PIP5K1A, NCOA5, C12orf43, URB2, TMBIM6, CHD8,
SP1, POLR1C, SLBP, ZNF134, CASP2, NBR2, THRAP3, RAD54L2, NCOA6, SIMC1, LARP1, LAS1L, ZNF236, MORN1, SENP1, GATAD2B, MTOR, PRKD1, ZNF346, BAZ1B, SMARCA4, CLK2, CTCF, ZNF574, ANKRD61,
DIDO1, SRSF2, SIN3A, SEC16A, AAAS, PCNX3, HEATR6, AREL1, LDLRAD3, SYNRG, MARS1, CEP164, EIF2B1, DCDC2B, AATF, NFRKB, CARMIL1, SLC35B4, BBS1, TLK2, POM121, TTI1, NUP214, ZBTB39, HAUS8,
MED1, ZNF318, PHAF1, HNRNPUL1, CIT, PUM1, KMT2D, RP11-598P20.3, ANKRD11, NPHP4, RRP1B, DTYMK, ELOF1, CSNK2A2, CHST11, ITSN1, FBXL12, R3HDM1, ZNRF3, PIGO, DRC2, GLI2, DDX55, SMG6, ATXN2,
NUP98, DHX8, POLA2, THOC5, ZNF473, NOL9, POLE, RFFL, RFWD3, LUC7L, PSMC3IP, USP42, ACACA, CYP2T1P, CFAP298, ASIC1, KANSL2, PRPF4, XPO7, ZBED4, PPRC1, NUP153, DUSP6, USP22, CSRNP2,
DLG5, KANSL1, PTPRS, POLR3B, WDR27, ZSWIM6, GEMIN4, MZF1, SMC1A, CTD-2010I16.1, WDR20, DROSHA, NID2, SF3B2, BCL9, ZNF8-ERVK3-1, NEMP1, CLN6, TFG, ZFHX2, PDCD11, RP11-792A8.3, SLC25A44, DCLRE1B, TRAPPC10,
ANAPC7, ABL1, CEP72, CTNND1, CBFB, ZCCHC14, HPS4, PMS2, PARP11, LSM12P1, ZXDC, ECD, TOE1, CELF1, GNAS, SUPT20H, EP400, DDX51, TCF20, CAPRIN1, SNRNP200, EXOSC6, MGRN1, NDE1, ARF1,
TERF2, MSH5, ARHGAP44, MBD1, CAMSAP1, ZNF202, TJAP1, FADS1, HDAC8, BTF3L4, TPGS2, UMPS, ZSCAN21, SLC35D1, BCAS3, TET3, TTLL4, CDC45, NOP2, MAP3K12, ZNF7, GLG1, GLI3, RFX7, ZBTB49,
HROB, HUWE1, CCDC6, RTL10, USP36, HIVEP1, RRM2, ETV5, ETV6, SMYD4, SNX5, POGK, CYFIP1, HASPIN, VPS16, ISG20L2, RRP36, S100PBP, FGD1, GTF3C1, SLC37A3, FAM120B, ARHGAP32, CSTF1, RNFT2,
UTP25, APPL2, APEX1, HLCS, CSTF2, LSM12, RAB8A, NOLC1, C8orf33, HMGXB4, POLR2D, DUSP12, LPIN2, SLC25A39P1, RBM23, GS1-124K5.12, ZNF423, ZNF324, AADAT, RNF216, KDM1A, DCAF1, ZNF532, ETV3, ZNF517,
CNOT1, TAMM41, KLHDC4, ABCF2, EIF4H, NUP88, CPAP, STRADA, CCDC77, MAT2A, AARS1, RPRD2, H2AC16, CREG1, CDYL, RBSN, CSE1L, MTA2, QSOX2, KIF7, CDK8, AIRIM, MRM2, FBXW12, DDX18

Transcription factor: ZNF746 (zinc finger protein 746)
